# GO0030176 integral to endoplasmic reticulum membrane

Organism: Rattus norvegicus
Source: miEAA, miRWalk GO mature

microRNAs (1):
rno-miR-290
